GO term: integrin alpha7-beta1 complex
Species: Rattus norvegicus
Database: Gene Ontology annotations
Description: An integrin complex that comprises one alpha7 subunit and one beta1 subunit.
Identifier: GO:0034677
Synonyms: alpha7-beta1 integrin complex
Parent terms: is a integrin complex
Aspect: cellular component
Evidence codes: ISO sequence orthology

Genes annotated directly (2):
- Itga7 (integrin subunit alpha 7): part of, ISO
- Itgb1 (integrin subunit beta 1): part of, ISO
